Organism: Homo sapiens
Source: Enrichr library Virus-Host PPI P-HIPSTer 2020
Set type: human proteins that interact, or are predicted to interact, with a virus or viral protein
Resource: http://phipster.org/

Genes (11):
APP CDK2 CUL1 CUL3 GRB2 NPM1 STAT3 SUMO2 TP53 UBC YWHAZ

Gene set: Human rhinovirus A61 3D
